autosomal dominant beta thalassemia
Drosophila melanogaster, Alliance of Genome Resources disease annotations

A beta thalassemia that has material basis in one dominantly inherited mutated HBB gene and signs and symptoms of beta-thalassemia major or beta-thalassemia intermedia.

Identifier: DOID:0080770
Synonyms: beta thalassemia, dominant inclusion body type; congenital dyserythropoietic anemia, Irish or Weatherall type; inclusion body beta-thalassemia
Parent terms: is a autosomal dominant disease; is a beta thalassemia
Evidence codes: IEA electronic annotation

Associated genes (1):
- glob1 (globin 1): implicated via orthology, IEA based on HBB (Hsa)
